translation release factor activity
Xenopus laevis, Gene Ontology annotations

Involved in catalyzing the release of a nascent polypeptide chain from a ribosome.

Identifier: GO:0003747
Parent terms: is a translation termination factor activity
Child terms with annotated genes: translation release factor activity, codon specific (2)
Aspect: molecular function
Evidence codes: IEA electronic annotation

Genes annotated directly: enables, IEA (8):
etf1.S gspt1.L gspt1.S mrpl58.L mrpl58.S mtrf1.S mtrf1l.L mtrfr.L
